# epithelial cilium movement (GO:0003351)

Organism: Danio rerio
Source: FishEnrichr library GO Biological Process 2018
Set type: genes annotated to a Gene Ontology biological process

Genes (26):
ccdc39, dnah9, gle1, poc1b, ruvbl2, dnaaf19, drc4, rpgrb, cfap53, dnah6, dnah9l, ift88, mcamb, foxj1a, ccdc40, dnaaf4, arhgef11, ippk, ift57, cep131, rfx3, si:dkey-208b23, cep70, ofd1, dnaaf11,
rock2b
